# renal tubular transport disease

Organism: Xenopus laevis
Source: Alliance of Genome Resources disease annotations
Evidence codes: IEA electronic annotation

Genetic defects in the selective or non-selective transport functions of the KIDNEY TUBULES.

Associated genes (3):
- auh.S (AU RNA binding protein/enoyl-CoA hydratase S homeolog): implicated via orthology, IEA based on AUH (Hsa)
- auh.L (AU RNA binding protein/enoyl-CoA hydratase L homeolog): implicated via orthology, IEA based on AUH (Hsa)
- cldn16.S (claudin 16 S homeolog): implicated via orthology, IEA based on CLDN16 (Hsa)

Further genes annotated to more specific terms (80):
- slc6a19.S (solute carrier family 6 (neutral amino acid transporter), member 19 S homeolog)
- egf.L (epidermal growth factor L homeolog)
- slc34a3.S (solute carrier family 34 (type II sodium/phosphate cotransporter), member 3 S homeolog)
- clcn5.L (chloride channel, voltage-sensitive 5 L homeolog)
- avpr2c.S (arginine vasopressin receptor 2C, S homeolog)
- gatm.L (glycine amidinotransferase (L-arginine:glycine amidinotransferase) L homeolog)
- rragd.S (Ras related GTP binding D S homeolog)
- slc4a1.S (solute carrier family 4 member 1 (Diego blood group)S homeolog)
- cnnm2.L (cyclin and CBS domain divalent metal cation transport mediator 2 L homeolog)
- slc5a2.L (solute carrier family 5 (sodium/glucose cotransporter), member 2 L homeolog)
- ca2.S (carbonic anhydrase 2 S homeolog)
- slc12a1.L (solute carrier family 12 member 1 L homeolog)
- wnk4.S (WNK lysine deficient protein kinase 4 S homeolog)
- slc12a3.L (solute carrier family 12 member 3 L homeolog)
- hnf4a.L (hepatocyte nuclear factor 4 alpha L homeolog)
- fgf23.2.L (fibroblast growth factor 23, gene 2 L homeolog)
- nr3c2.S (nuclear receptor subfamily 3 group C member 2 S homeolog)
- ndufaf6.S (NADH:ubiquinone oxidoreductase complex assembly factor 6 S homeolog)
- slc7a9.L (solute carrier family 7 (amino acid transporter light chain, bo,+ system), member 9 L homeolog)
- scnn1b.L (sodium channel, non voltage gated 1 beta subunit L homeolog)
- slc16a12.S (solute carrier family 16 member 12 S homeolog)
- wnk4.L (WNK lysine deficient protein kinase 4 L homeolog)
- slc1a1.S (solute carrier family 1 (neuronal/epithelial high affinity glutamate transporter, system Xag), member 1 S homeolog)
- scnn1a.S (sodium channel, non voltage gated 1 alpha subunit S homeolog)
- slc6a19.L (solute carrier family 6 (neutral amino acid transporter), member 19 L homeolog)
- rragd.L (Ras related GTP binding D L homeolog)
- avpr2.S (arginine vasopressin receptor 2 S homeolog)
- clcnkb.L (chloride channel, voltage-sensitive Kb L homeolog)
- ehhadh.S (enoyl-CoA, hydratase/3-hydroxyacyl CoA dehydrogenase S homeolog)
- fgf23.L (fibroblast growth factor 23, gene 1 L homeolog)
- scnn1b.S (sodium channel, non voltage gated 1 beta subunit S homeolog)
- phex.L (phosphate regulating endopeptidase X-linked L homeolog)
- wnk1.L (WNK lysine deficient protein kinase 1 L homeolog)
- slc34a3.L (solute carrier family 34 (type II sodium/phosphate cotransporter), member 3 L homeolog)
- fam20c.S (family with sequence similarity 20 member C S homeolog)
- slc12a3l.L (solute carrier family 12 member 3 like L homeolog)
- nr3c2.L (nuclear receptor subfamily 3 group C member 2 L homeolog)
- ocrl.L (oculocerebrorenal syndrome of Lowe L homeolog)
- scnn1a.L (sodium channel, non voltage gated 1 alpha subunit L homeolog)
- scnn1g.L (sodium channel, non voltage gated 1 gamma subunit L homeolog)
- slc12a3l.S (solute carrier family 12 member 3 like S homeolog)
- fgf23.2.S (fibroblast growth factor 23, gene 2 S homeolog)
- cldn19.S (claudin 19 S homeolog)
- bsnd.L (barttin CLCNK-type chloride channel accessory beta subunit L homeolog)
- atp6v1b1.L (ATPase H+ transporting V1 subunit B1 L homeolog)
- cldn19.L (claudin 19 L homeolog)
- cnnm2.S (cyclin and CBS domain divalent metal cation transport mediator 2 homeolog S)
- ndufaf6.L (NADH:ubiquinone oxidoreductase complex assembly factor 6 L homeolog)
- slc4a1.L (solute carrier family 4 member 1 (Diego blood group) L homeolog)
- fgf23.S (fibroblast growth factor 23, gene 1 S homeolog)
- phex.S (phosphate regulating endopeptidase X-linked S homeolog)
- atp6v0a4.L (ATPase H+ transporting V0 subunit a4 L homeolog)
- gatm.S (glycine amidinotransferase (L-arginine:glycine amidinotransferase) S homeolog)
- kcnj1.L (potassium inwardly rectifying channel subfamily J member 1 L homeolog)
- bcs1l.L (BCS1 homolog, ubiquinol-cytochrome c reductase complex chaperone L homeolog)
- cul3.S (cullin 3 S homeolog)
- fgf2.L (fibroblast growth factor 2 L homeolog)
- slc4a4.S (solute carrier family 4 member 4 S homeolog)
- scnn1g.S (sodium channel, non voltage gated 1 gamma subunit S homeolog)
- kcnj1.S (potassium inwardly rectifying channel subfamily J member 1 S homeolog)
- fam20c.L (family with sequence similarity 20 member C L homeolog)
- slc16a12.L (solute carrier family 16 member 12 L homeolog)
- bsnd.S (barttin CLCNK-type chloride channel accessory beta subunit S homeolog)
- lrp2.L (LDL receptor related protein 2 L homeolog)
- fgf2.S (fibroblast growth factor 2 S homeolog)
- slc3a1.L (solute carrier family 3 (amino acid transporter heavy chain), member 1 L homeolog)
- wnk1.S (WNK lysine deficient protein kinase 1 S homeolog)
- slc7a9.S (solute carrier family 7 (amino acid transporter light chain, bo,+ system), member 9 S homeolog)
- fxyd2.L (FXYD domain containing ion transport regulator 2 L homeolog)
- nherf1.S (NHERF family PDZ scaffold protein 1S homeolog)
- clcnkb.S (chloride channel, voltage-sensitive Kb S homeolog)
- slc1a1.L (solute carrier family 1 (neuronal/epithelial high affinity glutamate transporter, system Xag), member 1 L homeolog)
- slc4a4.L (solute carrier family 4 member 4 L homeolog)
- nherf1.L (NHERF family PDZ scaffold protein 1 L homeolog)
- avpr2.L (arginine vasopressin receptor 2 L homeolog)
- ocrl.S (oculocerebrorenal syndrome of Lowe S homeolog)
- ca2.L (carbonic anhydrase 2 L homeolog)
- hnf4a.S (hepatocyte nuclear factor 4 alpha S homeolog)
- fxyd2.S (FXYD domain containing ion transport regulator 2 S homeolog)
- cul3.L (cullin 3 L homeolog)

Identifier: DOID:447
Synonyms: inborn renal tubular transport disorder; Kidney Tubular Transport, Inborn Error; Kidney Tubular Transport, Inborn Errors; Renal Tubular Transport Errors; renal tubular transport, inborn error; renal tubular transport, inborn errors
Parent terms: is a kidney disease; is a inherited metabolic disorder
Child terms with annotated genes: Gitelman syndrome (5); Liddle syndrome (6); Dent disease (3); renal hypomagnesemia 5 with ocular involvement (2); renal hypomagnesemia 4 (1); renal hypomagnesemia 6 (2); renal hypomagnesemia 2 (2); renal hypomagnesemia 7, with or without dilated cardiomyopathy (2); hypophosphatemic nephrolithiasis/osteoporosis 2 (2); Donnai-Barrow syndrome (1); X-linked nephrolithiasis type I (1); nephrogenic syndrome of inappropriate antidiuresis (3); oculocerebrorenal syndrome (4); Fanconi syndrome (7); renal tubular acidosis (8); Bartter disease (7); pseudohypoaldosteronism (14); Renal Aminoacidurias (8); Familial Hypophosphatemia (13); renal glycosuria (3)
